Organism: Drosophila melanogaster
Source: Gene Ontology annotations
Aspect: molecular function
Evidence codes: EXP inferred from experiment; IEA electronic annotation

Genes annotated directly (8):
- PolZ1: enables, EXP PMID:15175013; IEA
- PolA1: enables, EXP PMID:6409898; EXP PMID:6773966; EXP PMID:6806812; EXP PMID:7592543; 1 more
- PolH: enables, EXP PMID:11297519; IEA
- PolE1: enables, EXP PMID:15135399; IEA
- PolD1: enables, EXP PMID:1360647; EXP PMID:7907087; EXP PMID:8415662; IEA
- PolI: enables, EXP PMID:11297519; IEA
- PolQ: enables, EXP PMID:10343651; EXP PMID:15961355; EXP PMID:28542210; IEA
- PolG1: enables, EXP PMID:15537632; EXP PMID:26554610; EXP PMID:2671990; EXP PMID:28430993; 3 more

Further genes annotated to more specific terms (2):
Rev1 CHKov1

GO term: DNA polymerase activity
Catalysis of the reaction: a 2'-deoxyribonucleoside 5'-triphosphate + DNA(n) = diphosphate + DNA(n+1).
Identifier: GO:0034061
Parent terms: is a nucleotidyltransferase activity; is a catalytic activity, acting on DNA
Child terms with annotated genes: DNA-directed DNA polymerase activity (10); RNA-directed DNA polymerase activity (1)
